# GO0032008 positive regulation of tor signaling cascade

Organism: Mus musculus
Source: miEAA, miRWalk GO mature

microRNAs (8):
mmu-miR-15a-5p, mmu-miR-340-5p, mmu-miR-9-5p, mmu-miR-149-5p, mmu-miR-34b-5p, mmu-miR-1a-3p, mmu-miR-24-3p, mmu-miR-155-5p
